Gene list: monoatomic anion transmembrane transporter activity
Species: Homo sapiens
Database: Harmonizome dataset GO Molecular Function Annotations 2025
Link: http://amigo.geneontology.org/amigo/term/GO:0008509
Set type: molecular function
Association: gene-molecular function associations from curated gene annotations
Measurement: association by literature curation

Genes (34):
- ANO1 (anoctamin 1)
- AQP6 (aquaporin 6)
- CCT8L2 (chaperonin containing TCP1 subunit 8 like 2)
- CFTR (CF transmembrane conductance regulator)
- CLCN6 (Cl-/H+ antiporter 6)
- CLCN7 (Cl-/H+ antiporter 7)
- DCD (dermcidin)
- LRRC8A (leucine rich repeat containing 8 VRAC subunit A)
- MCOLN1 (mucolipin TRP cation channel 1)
- MCOLN3 (mucolipin TRP cation channel 3)
- MFSD8 (major facilitator superfamily domain containing 8)
- PANX1 (pannexin 1)
- SLC12A5 (solute carrier family 12 member 5)
- SLC19A1 (solute carrier family 19 member 1)
- SLC1A1 (solute carrier family 1 member 1)
- SLC25A14 (solute carrier family 25 member 14)
- SLC25A27 (solute carrier family 25 member 27)
- SLC26A1 (solute carrier family 26 member 1)
- SLC26A11 (solute carrier family 26 member 11)
- SLC26A2 (solute carrier family 26 member 2)
- SLC26A3 (solute carrier family 26 member 3)
- SLC26A4 (solute carrier family 26 member 4)
- SLC26A5 (solute carrier family 26 member 5)
- SLC26A6 (solute carrier family 26 member 6)
- SLC26A7 (solute carrier family 26 member 7)
- SLC26A8 (solute carrier family 26 member 8)
- SLC26A9 (solute carrier family 26 member 9)
- SLC39A14 (solute carrier family 39 member 14)
- SLC4A1 (solute carrier family 4 member 1 (Diego blood group))
- SLC4A2 (solute carrier family 4 member 2)
- SLC4A8 (solute carrier family 4 member 8)
- SLC5A5 (solute carrier family 5 member 5)
- SLC5A6 (solute carrier family 5 member 6)
- UCP2 (uncoupling protein 2)
